Organism: Drosophila melanogaster
Source: Alliance of Genome Resources curated wild-type expression

Genes expressed here (1):
- FoxL1 (Forkhead box L1): (embryonic stage 15, immunohistochemistry) PMID:27618755

Structure: muscle cell of embryonic/larval thoracic alary-related muscle T1
Muscle cell of a thoracic alary-related muscle that attaches anteriorly to tendon cells along the posterior boundary of the prothoracic segment, and extends posteriorly to an attachment point on the gastric caecum.
Identifier: FBbt:00046040
Synonyms: TARM T1
Parent terms: is a embryonic/larval thoracic alary-related muscle cell
